Organism: Homo sapiens
Source: Enrichr library GlyGen Glycosylated Proteins 2022
Set type: proteins carrying a glycan
Resource: https://www.glygen.org/

Genes (76):
- ACE (angiotensin I converting enzyme)
- ACE2 (angiotensin converting enzyme 2)
- ALCAM (activated leukocyte cell adhesion molecule)
- APOB (apolipoprotein B)
- ATRN (attractin)
- AZGP1 (alpha-2-glycoprotein 1, zinc-binding)
- BGN (biglycan)
- C3 (complement C3)
- CD14 (CD14 molecule)
- CD47 (CD47 molecule)
- CEL (carboxyl ester lipase)
- CGA (glycoprotein hormones, alpha polypeptide)
- CILP (cartilage intermediate layer protein)
- CLU (clusterin)
- COL12A1 (collagen type XII alpha 1 chain)
- COL6A1 (collagen type VI alpha 1 chain)
- COL6A2 (collagen type VI alpha 2 chain)
- CPQ (carboxypeptidase Q)
- CREG1 (cellular repressor of E1A stimulated genes 1)
- CTSC (cathepsin C)
- CTSD (cathepsin D)
- DCN (decorin)
- DNASE2 (deoxyribonuclease 2, lysosomal)
- FBN1 (fibrillin 1)
- FBN2 (fibrillin 2)
- FBN3 (fibrillin 3)
- FN1 (fibronectin 1)
- GAA (alpha glucosidase)
- GLB1 (galactosidase beta 1)
- GNS (glucosamine (N-acetyl)-6-sulfatase)
- IFI30 (IFI30 lysosomal thiol reductase)
- ITGA2 (integrin subunit alpha 2)
- ITGAM (integrin subunit alpha M)
- ITGAV (integrin subunit alpha V)
- ITGB2 (integrin subunit beta 2)
- JAM3 (junctional adhesion molecule 3)
- KLK3 (kallikrein related peptidase 3)
- LAMP1 (lysosome associated membrane protein 1)
- LAMP2 (lysosome associated membrane protein 2)
- LGALS3BP (galectin 3 binding protein)
- LMBRD1 (LMBR1 domain containing 1)
- LRP1 (LDL receptor related protein 1)
- LTF (lactotransferrin)
- M6PR (mannose-6-phosphate receptor, cation dependent)
- MCOLN3 (mucolipin TRP cation channel 3)
- MFGE8 (milk fat globule EGF and factor V/VIII domain containing)
- MPZL1 (myelin protein zero like 1)
- MXRA5 (matrix remodeling associated 5)
- NAGA (alpha-N-acetylgalactosaminidase)
- NCAN (neurocan)
- PIGR (polymeric immunoglobulin receptor)
- PLBD2 (phospholipase B domain containing 2)
- POGLUT3 (protein O-glucosyltransferase 3)
- POSTN (periostin)
- PPT1 (palmitoyl-protein thioesterase 1)
- PSAP (prosaposin)
- PTPRC (protein tyrosine phosphatase receptor type C)
- PXDN (peroxidasin)
- REN (renin)
- RHO (rhodopsin)
- SEC22B (SEC22 homolog B, vesicle trafficking protein)
- SERPINH1 (serpin family H member 1)
- SFRP4 (secreted frizzled related protein 4)
- SPARC (secreted protein acidic and cysteine rich)
- ST3GAL1 (ST3 beta-galactoside alpha-2,3-sialyltransferase 1)
- SUCO (SUN domain containing ossification factor)
- SUSD2 (sushi domain containing 2)
- SYPL1 (synaptophysin like 1)
- TFRC (transferrin receptor)
- TG (thyroglobulin)
- THBS1 (thrombospondin 1)
- THBS2 (thrombospondin 2)
- TMEM87A (transmembrane protein 87A)
- TSPAN3 (tetraspanin 3)
- UMOD (uromodulin)
- VTN (vitronectin)

Gene list: G72735IY
